Gene list: PMC7668206-peerj-08-10075-s002.xlsx-D12 Vs D0 Up-Id
Species: Homo sapiens
Database: Enrichr library Rummagene signatures
Study: PMC7668206
Set type: gene sets mined from supplementary tables of open-access papers
Resource: https://rummagene.com/

Labelled up (431):
HEYL, MPPED1, SVOP, AKAP6, INA, TLE4, NEUROG1, NCKAP5, SCRT1, ELFN1, KLHL35, HES6, LSAMP, BRSK2, APLP1, LAMP5, MSX1, NELL1, PIK3R3, SLITRK1, TNFRSF10A, SPARCL1, KCNH2, FABP7, SPOCK2,
CRACD, APC2, PCDH18, ST8SIA2, FOXP4, SLITRK5, TIE1, TNFRSF19, SKAP2, IGDCC3, MAP6, IER5L, RHOU, TMEM106C, H2AC8, HDAC9, CPLX1, TSHZ2, HOXD8, FGFBP3, RGMA, SP8, PALLD, NKX6-2, SEPTIN4,
ILDR2, POU3F3, PSD3, DRD2, TMEM176B, NKAIN4, LFNG, GPR20, CUEDC1, DCX, NFASC, SPNS2, NEFM, HOXB7, RHBDL3, CACNG4, RTL5, TNFRSF10B, PAX2, MAPK11, PIK3C2B, NEUROD1, CELSR2, NOS3, OLIG2,
EPHB3, TGFB2, HTR1D, B4GALNT1, FGF9, COTL1, CKB, ADAMTS9, PCBP4, CRB2, VSTM4, WNT5B, NRIP1, VWCE, NOVA1, CATSPERG, FAM181A, PAPPA, HOXB8, RARB, AFF3, P2RX3, PRTG, DAAM1, ANTXR2,
PHACTR3, DNER, NPPC, NEUROG2, METRN, ACKR3, CLVS1, PTPRN2, PLK2, ST18, INSYN1, CELF3, PTX3, ZEB2, DIRAS2, ABCB1, INPP5D, DPYSL4, LRP1B, TSPAN18, FZD10, ZBTB16, DLL4, SMPD3, MDGA1,
VXN, DDIT3, STRA6, MEIS2, NRARP, ANKRD13B, OLIG1, SP9, MYOM2, SDK2, SLC18A3, CREB5, DTX4, GRIK3, RASD1, LRP2, NES, PCDH19, IGFBPL1, RPRM, TFDP2, MAP2, LYPD1, NCAM1, HOXB4,
LBX1, TIMP3, COLGALT2, HOXB5, MECOM, NID2, SCUBE2, MEOX1, RBM20, SOX1, NEFL, CDKN2C, EML6, ZEB1, NRCAM, KCNJ18, NSG2, LRATD1, CPLX2, SLC12A2, HOXC6, HS6ST2, TMEM120A, ARRDC3, CAMK2N1,
HS3ST3B1, CDX2, CNTNAP3B, SLC1A4, VAX2, DPYSL5, IRX3, NIN, SORCS3, WNT7A, PYGO1, ELF4, KLHDC8A, ZNF703, ARNT2, NDNF, CXXC4, VSX2, TAGLN3, GAS1, H2BC11, NCALD, ZC3H12C, RARA, CNTNAP3,
ALK, SRGAP3, ALDH1L1, DBH, PDE10A, TMEM176A, GFRA1, GRK5, PCSK2, FRMD4B, HOXA1, KIRREL3, TMEM169, RASSF2, CRABP2, KCNJ12, ONECUT1, HOXC4, HOXB6, HOXD1, MKRN3, MEIS1, PHC2, MLLT3, ZFP36L1,
FOXN4, ADRB2, ONECUT3, PTCHD4, FHOD3, HOXB2, HOXC5, ELAVL3, RELN, H2AC4, CDH11, ZHX1, BTG2, CCDC92, BAALC, NR2F1, HOXA6, SRRM4, GLIS2, CDH4, INKA2, BAHCC1, ARHGAP6, PLIN4, LIPG,
TTYH1, SNCG, CYFIP2, SNAP25, MOXD1, KALRN, TUBA1A, FOXB1, MAPK12, DCC, HOXD4, ID4, HOXA5, HOXA2, NTRK1, FNDC5, RIN2, PLEKHG1, CDC42EP4, TSHZ1, GBX2, TSPAN11, HOXD3, PRMT8, CADM1,
PCDH8, CNTNAP3C, PAX6, CTNND2, HOXB9, SETBP1, TSHZ3, NEDD9, DAZAP2, EFNB1, NOVA2, LEF1, LRRC4, HOXC9, FRMPD3, FZD9, SCUBE3, EBF3, NHLH1, PAX8, RAI1, PLIN5, GRIP2, SESN2, LHX4,
RIMBP2, RGS20, PLXNA2, DPF3, OAF, PTCH2, TPPP3, NKX6-1, MAPK8IP2, HOXC8, ZMAT3, IRX1, SCRT2, ADGRG1, PRDM8, RFX3, HS3ST3A1, DLL3, VIM, EPB41L5, IL17D, S1PR1, NAV3, ZFHX3, MYO16,
POU3F2, DCLK2, DLL1, PLK3, IGFN1, SLC2A1, SLIT1, CHRNA3, CSPG5, TMEM132C, NEUROD4, VSX1, IP6K3, FGF18, CLSTN2, PDE8B, ABAT, TNFRSF10D, SYT11, HES5, ISLR2, PROX1, TNFRSF10C, SMOC1, STMN4,
CCDC33, SLC1A2, MGLL, STMN2, NGFR, RFX4, PTGR3, CADM3, PTCH1, CDH7, GALNT16, LONRF2, CCDC60, INSM1, CNTFR, RPS27L, PRSS23, CBFA2T3, CNR1, CD47, RBP1, ASIC4, CHL1, DACH1, SOX3,
ONECUT2, CHRNB4, NR2F2, PLCH2, GREB1, FAM110B, SUSD6, HOXA9, PARD3B, HOXB3, PNMA2, ELAVL4, GREB1L, SNCAIP, ODC1, PNMA8C, GRIA1, BAIAP2, WDR86, NTRK2, HOXA4, MAP1B, RGS16, XKR7, ASXL3,
PKNOX2, EBF1, SPON1, LDB3, VWA5B1, ASIC1, LHX3, KCNC1, PPP1R14C, FAS, BCL2, CNTN2, ASTN1, TMEM132E, HOXB1, EDA2R, ACTA2, PLAGL1, ZNF503, HOXA3, CDKN1A, SPSB4, HOXA7, IRX5, BOC,
POU3F4, CRTAC1, ATOH8, ELAVL2, MAP1A, SOX9
